# negative regulation of adaptive immune response

Organism: Rattus norvegicus
Source: Gene Ontology annotations
Aspect: biological process
Evidence codes: IEA electronic annotation; ISO sequence orthology; ISS sequence or structural similarity

Any process that stops, prevents, or reduces the frequency, rate, or extent of an adaptive immune response.

Genes annotated directly (2):
- Samsn1 (SAM domain, SH3 domain and nuclear localization signals, 1): involved in, IEA; ISO
- Alox15 (arachidonate 15-lipoxygenase): involved in, ISS; ISO

Further genes annotated to more specific terms (73):
- 4930438A08Rikl (RIKEN cDNA 4930438A08 gene like)
- Ahr (aryl hydrocarbon receptor)
- Arg1 (arginase 1)
- Ascl2 (achaete-scute family bHLH transcription factor 2)
- Bcl6 (BCL6, transcription repressor)
- C4bpa (complement component 4 binding protein, alpha)
- C4bpb (complement component 4 binding protein, beta)
- Cd160 (CD160 molecule)
- Cd274 (CD274 molecule)
- Cd46 (CD46 molecule)
- Cd46l1 (CD46 molecule like 1)
- Cd69 (Cd69 molecule)
- Cd80 (Cd80 molecule)
- Ceacam1 (CEA cell adhesion molecule 1)
- Clec4g (C-type lectin domain family 4, member G)
- Cr1l (complement C3b/C4b receptor 1 like)
- Cr2 (complement C3d receptor 2)
- Dusp22 (dual specificity phosphatase 22)
- Fcgr2b (Fc gamma receptor 2B)
- Foxj1 (forkhead box J1)
- Foxp3 (forkhead box P3)
- Havcr2 (hepatitis A virus cellular receptor 2)
- Hfe (homeostatic iron regulator)
- Ifnb1 (interferon beta 1)
- Il1rl1 (interleukin 1 receptor-like 1)
- Il2 (interleukin 2)
- Il20rb (interleukin 20 receptor subunit beta)
- Il27ra (interleukin 27 receptor subunit alpha)
- Il33 (interleukin 33)
- Il4 (interleukin 4)
- Il4i1 (interleukin 4 induced 1)
- Il4r (interleukin 4 receptor)
- Il7r (interleukin 7 receptor)
- Jak3 (Janus kinase 3)
- Klrc1 (killer cell lectin like receptor C1)
- Klrd1 (killer cell lectin like receptor D1)
- Lag3 (lymphocyte activating 3)
- Lao1 (L-amino acid oxidase 1)
- Lgals1 (galectin 1)
- Lgals5 (galectin 5)
- Lilrb4 (leukocyte immunoglobulin like receptor B4)
- Loxl3 (lysyl oxidase-like 3)
- Mapk3 (mitogen activated protein kinase 3)
- Muc4 (mucin 4, cell surface associated)
- Nckap1l (NCK associated protein 1 like)
- Ndfip1 (Nedd4 family interacting protein 1)
- Nod2 (nucleotide-binding oligomerization domain containing 2)
- Parp3 (poly (ADP-ribose) polymerase family, member 3)
- Pdcd1 (programmed cell death 1)
- Pf4 (platelet factor 4)
- Ppp3cb (protein phosphatase 3 catalytic subunit beta)
- Ptpn6 (protein tyrosine phosphatase, non-receptor type 6)
- Ptprc (protein tyrosine phosphatase, receptor type, C)
- Rc3h1 (ring finger and CCCH-type domains 1)
- Rc3h2 (ring finger and CCCH-type domains 2)
- RT1-CE5 (RT1 class I, locus CE5)
- RT1-M3-1 (RT1 class Ib, locus M3, gene 1)
- Slamf1 (signaling lymphocytic activation molecule family member 1)
- Smad7 (SMAD family member 7)
- Spn (sialophorin)
- Stat5a (signal transducer and activator of transcription 5A)
- Susd4 (sushi domain containing 4)
- Tbx21 (T-box transcription factor 21)
- Tnfrsf14 (TNF receptor superfamily member 14)
- Tnfsf18 (TNF superfamily member 18)
- Tnfsf4 (TNF superfamily member 4)
- Ufl1 (Ufm1-specific ligase 1)
- Usp5 (ubiquitin specific peptidase 5)
- Vsir (V-set immunoregulatory receptor)
- Xcl1 (X-C motif chemokine ligand 1)
- Zbtb7b (zinc finger and BTB domain containing 7B)
- Zc3h12a (zinc finger CCCH type containing 12A)
- Zp3r (zona pellucida 3 receptor)

Identifier: GO:0002820
Synonyms: down regulation of adaptive immune response; down-regulation of adaptive immune response; downregulation of adaptive immune response
Parent terms: is a regulation of adaptive immune response; is a negative regulation of immune response
Regulates: negatively regulates adaptive immune response
Child terms with annotated genes: negative regulation of adaptive immune response based on somatic recombination of immune receptors built from immunoglobulin superfamily domains (71); negative regulation of adaptive immune memory response (2)
